NDST2 (Homo sapiens): relations recorded in curated interaction databases

NDST2 interacts with A2ML1 (BioGRID) [PMID 33961781]; C1orf54 (BioGRID) [PMID 33961781]; CANX (BioGRID) [PMID 33961781]; CASP14 (BioGRID) [PMID 33961781]; CLEC12B (BioGRID) [PMID 33961781]; CLGN (BioGRID) [PMID 33961781]; CRP (IntAct/BioGRID) [PMID 28514442]; FBXO6 (BioGRID) [PMID 32409323]; GALNT6 (BioGRID) [PMID 33961781]; GSDMA (BioGRID) [PMID 33961781]; HLA-E (BioGRID) [PMID 26186194]; HSPA5 (BioGRID) [PMID 33961781]; IDS (BioGRID) [PMID 26186194]; IFNA21 (IntAct/BioGRID) [PMID 28514442]; IGFBP1 (IntAct/BioGRID) [PMID 28514442]; IMPA2 (BioGRID) [PMID 33961781]; KPRP (BioGRID) [PMID 33961781]; LACRT (IntAct/BioGRID) [PMID 28514442]; MR1 (BioGRID) [PMID 33961781]; NDST1 (BioGRID) [PMID 33961781]; NDST3 (BioGRID) [PMID 33961781]; PDGFRA (BioGRID) [PMID 33961781]; PLAUR (IntAct/BioGRID) [PMID 26186194, 28514442, 33961781]; PTCH1 (IntAct/BioGRID) [PMID 26186194, 28514442]; RCN1 (BioGRID) [PMID 26186194].
NDST2 interacts with RIGI (BioGRID) [PMID 32513696]; RNASE7 (BioGRID) [PMID 33961781]; S100A7 (BioGRID) [PMID 33961781]; SCGB1D1 (IntAct/BioGRID) [PMID 28514442]; SCGB2A1 (BioGRID) [PMID 33961781]; SCGB2A2 (IntAct/BioGRID) [PMID 28514442, 33961781]; SDF4 (IntAct/BioGRID) [PMID 26186194, 28514442]; SDR9C7 (BioGRID) [PMID 33961781]; SERPINB3 (BioGRID) [PMID 33961781]; SERPINB4 (BioGRID) [PMID 33961781]; SIAE (IntAct/BioGRID) [PMID 26186194, 28514442]; SPRR1B (BioGRID) [PMID 33961781]; ST8SIA4 (IntAct/BioGRID) [PMID 28514442]; TAFAZZIN (BioGRID) [PMID 26186194]; TGM1 (BioGRID) [PMID 33961781]; VLDLR (BioGRID) [PMID 33961781].